purine nucleotide catabolic process
Gallus gallus, Gene Ontology annotations

The chemical reactions and pathways resulting in the breakdown of a purine nucleotide, a compound consisting of nucleoside (a purine base linked to a deoxyribose or ribose sugar) esterified with a phosphate group at either the 3' or 5'-hydroxyl group of the sugar.

Identifier: GO:0006195
Synonyms: purine nucleotide breakdown; purine nucleotide catabolism; purine nucleotide degradation
Parent terms: is a purine nucleotide metabolic process; is a nucleotide catabolic process; is a purine-containing compound catabolic process
Child terms with annotated genes: NADP+ catabolic process (1); purine ribonucleotide catabolic process (37); purine deoxyribonucleotide catabolic process (5); NAD+ catabolic process (2)
Aspect: biological process
Evidence codes: IEA electronic annotation

Genes annotated directly (1):
- NUDT15 (nudix hydrolase 15): involved in, IEA

Further genes annotated to more specific terms (40):
- ADA (adenosine deaminase)
- ADPGK (ADP dependent glucokinase)
- ALDOA
- ALDOB (aldolase, fructose-bisphosphate B)
- ALDOC (aldolase, fructose-bisphosphate C)
- BPGM (bisphosphoglycerate mutase)
- ENO1 (enolase 1, (alpha))
- ENO2 (enolase 2)
- ENO3 (enolase 3 (beta, muscle))
- ENO4 (enolase family member 4)
- ENTPD4 (ectonucleoside triphosphate diphosphohydrolase 4)
- GAPDH (glyceraldehyde-3-phosphate dehydrogenase)
- GCK (glucokinase)
- GPI (glucose-6-phosphate isomerase)
- HINT1 (histidine triad nucleotide binding protein 1)
- HINTLA10 (HINT like A10)
- HK1 (hexokinase 1)
- HK2 (hexokinase 2)
- HK3 (hexokinase 3 (white cell))
- HKDC1 (hexokinase 2)
- HPRT1 (hypoxanthine phosphoribosyltransferase 1)
- NT5C1A (5'-nucleotidase, cytosolic IA)
- NT5C1B (5'-nucleotidase, cytosolic IB)
- NT5C2 (5'-nucleotidase, cytosolic II)
- NT5DC4 (5'-nucleotidase domain containing 4)
- NT5E (5'-nucleotidase ecto)
- NT5M (5',3'-nucleotidase, mitochondrial)
- NUDT12 (nudix hydrolase 12)
- PDE9A (phosphodiesterase 9A)
- PFKFB2 (6-phosphofructo-2-kinase/fructose-2,6-biphosphatase 2)
- PFKL (phosphofructokinase, liver type)
- PFKM (phosphofructokinase, muscle)
- PFKP (phosphofructokinase, platelet)
- PGAM1 (phosphoglycerate mutase 1)
- PGK2 (phosphoglycerate kinase 2)
- PKLR (pyruvate kinase, liver and RBC)
- SAMHD1 (SAM and HD domain containing deoxynucleoside triphosphate triphosphohydrolase 1)
- SARM1 (sterile alpha and TIR motif containing 1)
- TPI1 (triosephosphate isomerase 1)
- XDH (xanthine dehydrogenase)
